Set: GOBP_COMPLEMENT_ACTIVATION_GZMK_PATHWAY
Species: Mus musculus
Database: MSigDB 2026.2.Mm, GO biological process
Description: complement activation, GZMK pathway
Exact source: GO:0160257

Members (13):
AI182371, C2, C3, C4a, C4b, C6, C7, C8a, C8b, C8g, C9, Gzmk, Hc
